Organism: Danio rerio
Source: Gene Ontology annotations
Aspect: biological process
Evidence codes: IBA biological aspect of ancestor; IEA electronic annotation; IMP mutant phenotype; ISS sequence or structural similarity

Genes annotated directly (10):
- bub1 (BUB1 mitotic checkpoint serine/threonine kinase): involved in, IEA; IBA
- bub1ba (BUB1 mitotic checkpoint serine/threonine kinase Ba): involved in, IEA; IBA
- bub1bb (BUB1 mitotic checkpoint serine/threonine kinase Bb): involved in, IEA
- kntc1 (kinetochore associated 1): involved in, IBA
- spdl1 (spindle apparatus coiled-coil protein 1): involved in, IEA
- tex14 (testis expressed 14, intercellular bridge forming factor): involved in, IEA
- ttk (ttk protein kinase): acts upstream of or within, IMP PMID:15231734 | involved in, IBA
- znf207a (zinc finger protein 207, a): involved in, IBA
- znf207b (zinc finger protein 207, b): involved in, IBA
- zwilch (zwilch kinetochore protein): involved in, ISS; IBA

GO term: mitotic spindle assembly checkpoint signaling
A mitotic cell cycle checkpoint that delays mitotic sister chromatid separation and consequently the mitotic metaphase/anaphase transition until the spindle is correctly assembled and chromosomes are attached to the spindle. Spindle assembly checkpoint signaling begins with the activated Mph family kinase, and results in the inhibition of the Anaphase Promoting Complex and its activator Sleepy/Cdc20 by the mitotic checkpoint complex (MCC).
Identifier: GO:0007094
Synonyms: mitotic cell cycle spindle assembly checkpoint; mitotic checkpoint; mitotic spindle assembly checkpoint; mitotic spindle assembly checkpoint signalling; signal transduction involved in mitotic cell cycle spindle assembly checkpoint; signal transduction involved in mitotic spindle assembly checkpoint
Parent terms: is a negative regulation of mitotic metaphase/anaphase transition; is a spindle assembly checkpoint signaling; is a mitotic spindle checkpoint signaling
